Organism: Homo sapiens
Source: Enrichr library Rummagene signatures
Set type: gene sets mined from supplementary tables of open-access papers
Resource: https://rummagene.com/

Labelled up (11):
- PIPOX (pipecolic acid and sarcosine oxidase)
- SMAD9 (SMAD family member 9)
- PODN (podocan)
- AFAP1L1 (actin filament associated protein 1 like 1)
- PPARA (peroxisome proliferator activated receptor alpha)
- HSPB8 (heat shock protein family B (small) member 8)
- EPHX4 (epoxide hydrolase 4)
- NANP (N-acetylneuraminic acid phosphatase)
- FOSB (FosB proto-oncogene, AP-1 transcription factor subunit)
- ARHGDIB (Rho GDP dissociation inhibitor beta)
- ANKRD1 (ankyrin repeat domain 1)

Set: PMC4850677-13104 2016 2038 MOESM1 ESM.xlsx-Genes Regulated In ICM And TE-Up In ICM Down In TE
Study: PMC4850677
